Organism: Homo sapiens
Source: DSigDB
Evidence: kinase inhibitor profiling, Roche panel

Targets (17):
- CSF1R (colony stimulating factor 1 receptor): Ki 0.630957 nM
- FGFR1 (fibroblast growth factor receptor 1): Ki 5.01187 nM
- WEE1 (WEE1 G2 checkpoint kinase): Ki 0.501187 nM
- TYRO3 (TYRO3 protein tyrosine kinase): Ki 3.98107 nM
- PDGFRB (platelet derived growth factor receptor beta): Ki 0.794328 nM
- PDGFRA (platelet derived growth factor receptor alpha): Ki 1.99526 nM
- TAOK1 (TAO kinase 1): Ki 6.30957 nM
- BTK (Bruton tyrosine kinase): Ki 10.0 nM
- KDR (kinase insert domain receptor): Ki 7.94328 nM
- ACVR1 (activin A receptor type 1): Ki 1.58489 nM
- ABL1 (ABL proto-oncogene 1, non-receptor tyrosine kinase): Ki 0.501187 nM
- FYN (FYN proto-oncogene, Src family tyrosine kinase): Ki 1.58489 nM
- MAP4K5 (mitogen-activated protein kinase kinase kinase kinase 5): Ki 7.94328 nM
- RET (ret proto-oncogene): Ki 7.94328 nM
- LCK (LCK proto-oncogene, Src family tyrosine kinase): Ki 1.25893 nM
- TNK2 (tyrosine kinase non receptor 2): Ki 1.25893 nM
- MAPK14 (mitogen-activated protein kinase 14): Ki 3.16228 nM

Compound: PD166285
